Organism: Homo sapiens
Source: ChEA3 tissue library, colon
Content: genes co-expressed with the factor in samples of this tissue

Co-expressed genes (300):
RFESDP1 RP11-1094M14.7 OR8I1P RPS26P30 RP11-445J14.1 RP11-269G24.8 RP11-497K15.1 CTC-534B23.1 TBC1D3P2 C2orf66 CBLN4 KRT87P RP11-404K5.2 KLHDC10 ART1 ZNF479 RP11-748H22.2 PLEKHA8 YWHAZP5 FAM199X UPF3AP3 CCDC25 LMBR1 ZNF443 RFXAP
TMEM117 RP11-346C16.2 LRRIQ4 ANKIB1 BCAP31P1 VKORC1L1 CTC-563A5.4 STT3B IARS2 SAPCD2P2 PPM1H CPD IPO7 TCAF1 VPS35 ZNF664 CTD-2006C1.10 TRIM24 EIF2A ZPR1P1 XPOT G3BP2 LRPPRC ETAA1 FKTN
GXYLT1 NFE2L3 ATP7B SND1 OPA1 TMTC4 TWF1 EIF4B STRBP RP11-613H2.2 IMPACT CCNG1 LRP11 AC125232.1 SPAST RBM27 THNSL1 NCBP2 DESI2 HS2ST1 CUL4B SELENOI ZNF770 SNX25 RARS1
CFAP97 TOMM70 ANO6 SINHCAF CTNNB1 TGFBRAP1 PIK3C2A CENPI ZBTB41 ZNF12 KLHL12 DNM1L DUX4L32 ZNF204P RNF6 TNPO1 SLC24A5 KIAA1143 RP11-393I2.2 MSH2 CNOT6 RNMT GPR180 YEATS4 EIF3E
PSMC1P6 SMAD5 ANKS6 THAP12 RYK BIVM RP11-229A12.2 PHF6 ICMT TNPO3 TMEM123 DEPDC1B OCRL RP11-514P8.7 USP17L2 UBE3C SEPTIN10 TFAM SLC39A14 OR7E162P AASDH CNOT1 PPP1CC MTPN SLC38A1
TM7SF3 MBLAC2 SLC25A13 SPTLC2 PKP4 GTF2F2 MIB1 GMPS GLCE GATC RC3H2 CAPRIN1 MED14 TBC1D4 ARL6IP1P3 CLNS1A PDS5A ABCB10 SLC25A47P1 CAND1 DCPH1 PMPCB ARL2-SNX15 ATP13A3 PUS7
MAPK1 DENND11 DORIP1 USP1 RLIM KRT14 POFUT1 AC125238.2 UBA6 ZFP69B DHX40 MACC1 NCKAP1 TMX2P1 PCYOX1 UHMK1 ITCH NEDD1 RFC1 BZW2 RMND1 TOMM20 CXADR ATMIN ARG2
RP11-476M19.1 COPB1 OSBPL3 TGIF2-RAB5IF DCTN4 CCNB1IP1 CKAP5 GTF3C3 BIVM-ERCC5 GARS1 STARD7 SIKE1 DPY19L1 SAMD15 EIF2S3 DEK LNX2 OSBP EEF1A1 ATE1 GALNT6 RPL7 C1GALT1 LRP6 XPO1
ZNF670 CLTC IL17D EXOC5 RANBP2 DLG1 GALNT1 GGACT TMEM38B PCMTD2 ZFP62 TYW1 CDC25C UBA2 KIF11 ZNF146 ADIPOR2 SETD3 AC004381.6 DCLRE1A AK3P3 B4GALT6 AGGF1 PTBP3 SMIM13
TXNRD3 PHKA1 KLHL23 DIS3 LRRC58 BRAP NEBL FBXW11 GSK3B SMC2 ESYT2 PTPN11 AL109923.1 PGRMC1 RP11-424M22.1 ATAD1 ZMYM1 ACTR8 RP11-432N13.2 AJUBA ABHD17B EXOC4 SLC35E1P1 PPP4R2 TRAPPC11
SLC39A9 CTD-2021K4.1 PSMD5 UFSP1 BAZ1B ARHGAP35 ANKRD18EP EPRS1 FAM20B AL022067.1 LYPLA1 LACTB2 RPL32P29 CCNY GFM2 NIPA1 SCYL2 SLC30A1 BPNT2 CSNK1G3 NOMO1 FBXO45 TCF20 CYP51A1 ECPAS
GTF2I STX6 POLR2B MFHAS1 UBTD2 NCBP1 SMC3 CSNK2A2 CKAP2 CPNE3 RP11-494M8.1 UFL1 ELMOD2 ZBTB26 FIGNL1 AGBL5 CSNK2A1 RP11-651P23.4 SLC25A36 CLCN5 COG5 UBE4A KAT14 CKS1BP3 GAS2L3

Transcription factor: RAG1 (recombination activating 1)
